Organism: Xenopus laevis
Source: Alliance of Genome Resources disease annotations
Evidence codes: IEA electronic annotation

Associated genes (6):
- slc25a1.L (solute carrier family 25 member 1 L homeolog): implicated via orthology, IEA based on SLC25A1 (Hsa)
- vamp1.S (vesicle associated membrane protein 1 S homeolog): implicated via orthology, IEA based on VAMP1 (Hsa)
- slc25a1.S (solute carrier family 25 member 1 S homeolog): implicated via orthology, IEA based on SLC25A1 (Hsa)
- myo9a.L (myosin 9a L homeolog): implicated via orthology, IEA based on MYO9A (Hsa)
- vamp1.L (vesicle associated membrane protein 1 L homeolog): implicated via orthology, IEA based on VAMP1 (Hsa)
- myo9a.S (myosin 9a S homeolog): implicated via orthology, IEA based on MYO9A (Hsa)

Further genes annotated to more specific terms (38):
agrn.L, agrn.S, alg14.L, alg14.S, alg2.L, cast.L, cast.S, chat.L, chat.S, chrna1.2.L, chrna1.L, chrnd.L, chrne.L, cntn1.L, cntn1.S, col13a1.L, col13a1.S, colq.L, colq.S, dok7.L, dok7.S, dpagt1.L, gfpt1.S, lrp4.L, lrp4.S,
musk.L, musk.S, prepl.L, rapsn.L, rapsn.S, scn4a.L, scn4a.S, slc18a3.L, slc18a3.S, slc5a7.L, slc5a7.S, snap25.L, snap25.S

Disease: congenital myasthenic syndrome
A neuromuscular junction disease that is characterized by weakness and easy fatiguability resulting from a genetic defect at the junction where the nerve stimulates muscle activity that result in muscle weakness and may affect nerve cells (presynaptic), muscle cells (postsynaptic) or the space between nerve and muscle cells (synaptic).
Identifier: DOID:3635
Synonyms: congenital myasthenia; congenital myasthenia gravi; congenital myasthenia gravis; congenital myasthenic syndrome, dominant/recessive; congenital myasthenic syndromes; congenital slow-channel myasthenic syndrome
Parent terms: is a physical disorder; is a neuromuscular junction disease
Child terms with annotated genes: Compton-North congenital myopathy (2); congenital myasthenic syndrome 22 (1); congenital myasthenic syndrome 8 (2); congenital myasthenic syndrome 15 (2); congenital myasthenic syndrome 12 (1); congenital myasthenic syndrome 20 (2); congenital myasthenic syndrome 1A (4); congenital myasthenic syndrome 3C (1); congenital myasthenic syndrome 3B (1); congenital myasthenic syndrome 3A (1); congenital myasthenic syndrome 5 (2); congenital myasthenic syndrome 10 (2); congenital myasthenic syndrome 14 (1); congenital myasthenic syndrome 9 (2); congenital myasthenic syndrome 6 (2); congenital myasthenic syndrome 21 (2); congenital myasthenic syndrome 19 (2); congenital myasthenic syndrome 17 (2); congenital myasthenic syndrome 11 (2); congenital myasthenic syndrome 13 (1); congenital myasthenic syndrome 16 (2); developmental and epileptic encephalopathy 117 (2); Congenital Myasthenic Syndrome, Fast-Channel (4); Congenital Myasthenic Syndrome, with Facial Dysmorphism, associated with Acetylcholine Receptor Deficiency (2); congenital myasthenic syndrome 4 (1)
